# cyclic nucleotide binding (GO:0030551)

Organism: Caenorhabditis elegans
Source: WormEnrichr library GO Molecular Function GeneRIF
Set type: genes linked to the term through PubMed papers that mention both

Genes (23):
prmt-5, pde-4, tax-4, gcy-35, cng-3, egl-4, npr-6, dop-3, che-1, mps-1, kvs-1, gpa-3, srbc-64, ets-4, srbc-66, dlk-1, glb-5, lat-1, lite-1, svh-2, lid-1, atgl-1, cebp-1
